microRNA set: nuclear protein quality control by the ubiquitin-proteasome system
Species: Homo sapiens
Database: miEAA, miRPathDB GO Biological process mature

microRNAs (9):
hsa-miR-195-5p hsa-miR-15b-5p hsa-miR-203a-3p hsa-miR-497-5p hsa-miR-15a-5p hsa-miR-454-3p hsa-miR-6838-5p hsa-miR-424-5p hsa-miR-4764-5p
